# N-acetylglucosaminyldiphosphodolichol N-acetylglucosaminyltransferase activity

Organism: Drosophila melanogaster
Source: Gene Ontology annotations
Aspect: molecular function
Evidence codes: IEA electronic annotation; ISS sequence or structural similarity

Catalysis of the reaction: UDP-N-acetyl-D-glucosamine + N-acetyl-D-glucosaminyl-diphosphodolichol = UDP + N,N''-diacetylchitobiosyldiphosphodolichol.

Genes annotated directly (1):
- Alg13 (Alg13 UDP-N-acetylglucosaminyltransferase subunit): enables, IEA; ISS

Identifier: GO:0004577
Parent terms: is a acetylglucosaminyltransferase activity
